NUP35
Homo sapiens, Enrichr library BioPlex 2017

Set type: proteins that physically interact with the named protein or belong to its complex
Resource: http://bioplex.hms.harvard.edu/

Genes (13):
USP47, GLRA2, HOXB5, CYP1A1, ATP23, ALG12, PHAF1, SNRNP27, TIMCC, NTAQ1, TRPV5, KCTD9, KCNJ5
